microRNA set: Gastrointestinal system cancer
Species: Homo sapiens
Database: miEAA, MNDR precursor

microRNAs (154):
hsa-let-7a-1, hsa-let-7b, hsa-let-7c, hsa-let-7d, hsa-let-7e, hsa-let-7f-1, hsa-let-7f-2, hsa-let-7g, hsa-let-7i, hsa-mir-1-1, hsa-mir-1-2, hsa-mir-101-1, hsa-mir-101-2, hsa-mir-103a-1, hsa-mir-103a-2, hsa-mir-103b-1, hsa-mir-103b-2, hsa-mir-105-1, hsa-mir-105-2, hsa-mir-107, hsa-mir-1233-1, hsa-mir-1233-2, hsa-mir-124-1, hsa-mir-124-2, hsa-mir-124-3,
hsa-mir-125b-1, hsa-mir-125b-2, hsa-mir-126, hsa-mir-128-1, hsa-mir-128-2, hsa-mir-1285-1, hsa-mir-1285-2, hsa-mir-129-1, hsa-mir-129-2, hsa-mir-1302-1, hsa-mir-1302-2, hsa-mir-1302-3, hsa-mir-1302-4, hsa-mir-1302-5, hsa-mir-1302-6, hsa-mir-1302-7, hsa-mir-1302-8, hsa-mir-133a-1, hsa-mir-133a-2, hsa-mir-135a-1, hsa-mir-135a-2, hsa-mir-138-1, hsa-mir-138-2, hsa-mir-142, hsa-mir-146a,
hsa-mir-148a, hsa-mir-152, hsa-mir-153-1, hsa-mir-153-2, hsa-mir-16-1, hsa-mir-16-2, hsa-mir-181a-1, hsa-mir-181a-2, hsa-mir-181b-1, hsa-mir-181b-2, hsa-mir-18b, hsa-mir-194-1, hsa-mir-194-2, hsa-mir-196a-1, hsa-mir-199a-1, hsa-mir-199a-2, hsa-mir-19b-2, hsa-mir-200a, hsa-mir-200b, hsa-mir-200c, hsa-mir-208a, hsa-mir-218-1, hsa-mir-218-2, hsa-mir-221, hsa-mir-222,
hsa-mir-24-1, hsa-mir-24-2, hsa-mir-26a-1, hsa-mir-26a-2, hsa-mir-29b-1, hsa-mir-29b-2, hsa-mir-30c-1, hsa-mir-30c-2, hsa-mir-31, hsa-mir-3130-1, hsa-mir-3130-2, hsa-mir-3179-1, hsa-mir-3179-2, hsa-mir-3179-3, hsa-mir-320b-1, hsa-mir-320b-2, hsa-mir-320c-1, hsa-mir-320c-2, hsa-mir-320d-1, hsa-mir-320d-2, hsa-mir-329-1, hsa-mir-329-2, hsa-mir-338, hsa-mir-375, hsa-mir-376a-1,
hsa-mir-376a-2, hsa-mir-378d-1, hsa-mir-378d-2, hsa-mir-450a-1, hsa-mir-450a-2, hsa-mir-451a, hsa-mir-494, hsa-mir-497, hsa-mir-509-1, hsa-mir-509-2, hsa-mir-509-3, hsa-mir-512-1, hsa-mir-512-2, hsa-mir-513a-1, hsa-mir-513a-2, hsa-mir-514a-1, hsa-mir-514a-2, hsa-mir-514a-3, hsa-mir-515-1, hsa-mir-515-2, hsa-mir-516a-1, hsa-mir-516a-2, hsa-mir-516b-1, hsa-mir-516b-2, hsa-mir-518a-1,
hsa-mir-518a-2, hsa-mir-519a-1, hsa-mir-519a-2, hsa-mir-521-1, hsa-mir-521-2, hsa-mir-526a-1, hsa-mir-526a-2, hsa-mir-548a-1, hsa-mir-548a-2, hsa-mir-548a-3, hsa-mir-548d-1, hsa-mir-548d-2, hsa-mir-550a-1, hsa-mir-550a-2, hsa-mir-550a-3, hsa-mir-550b-1, hsa-mir-550b-2, hsa-mir-7-1, hsa-mir-7-2, hsa-mir-7-3, hsa-mir-9-1, hsa-mir-9-2, hsa-mir-9-3, hsa-mir-92a-1, hsa-mir-92a-2,
hsa-mir-941-1, hsa-mir-941-3, hsa-mir-941-4, hsa-mir-98
